Gene list: Autoimmune Diseases
Species: Homo sapiens
Database: Harmonizome dataset CTD Gene-Disease Associations
Link: http://ctdbase.org/detail.go?type=disease&acc=MESH:D001327
Set type: disease
Association: gene-disease associations by manual literature curation
Measurement: association by literature curation

Genes (827):
FBL, SOD2, TNFRSF4, RAPSN, PECAM1, TNFRSF1A, SIRT1, PTPN22, AICDA, C4B, CD40LG, CD28, FCGR2B, IL6, IL4, C1S, F8, B2M, STAT3, HP, CRYBB2, CXCR3, PF4, HPX, IFNG,
SIAE, HSPA9, IL17A, TSSK1B, RBP3, CRYAA, FAS, IL2, SOD1, CAT, TNF, BAX, HSPA1A, HMOX1, BCL2, DDIT3, TGFB1, IL1B, GSR, CCL2, CXCL8, GCLM, TXNRD1, IL10, CDKN1A,
FOS, EGR1, HSF1, NOS2, HSPD1, IGF1, HSPA1B, HSPA5, CASP3, ATF3, EGFR, MAPK3, VEGFA, JUN, NFE2L2, MAPK8, MAPK1, CYP1B1, IL1A, NQO1, BAG3, CYP1A1, SLC7A11, CCL3, GSTP1,
NR3C1, DNMT1, CASP9, ABCB1, FN1, TP53, PCK1, GCLC, ID2, NFKB2, C3, TF, RELA, FOSL1, NFKBIA, ABCG2, CASP1, MT1A, THBS1, MAPK9, ICAM1, MT2A, NOS3, PTGS2, HSPA8,
KLF4, APP, GDF15, IL5, ALB, G6PD, SERPINE1, GPX1, XBP1, NFKB1, TRIB3, SLC2A3, PMAIP1, DUSP1, MDM2, TIMP1, SQSTM1, MIF, CFB, CXCL10, GADD45A, CCND1, BIRC3, PARP1, SLC30A1,
RAC1, CSF2, PRDX1, TXN, CRP, ERCC4, CCN2, CCL5, HSPA4, NUPR1, HEBP2, F3, IFRD1, FGA, CTSB, MPO, GSS, GSTM3, SPP1, ACTB, ODC1, DNAJB1, ETS2, PRLR, AGT,
PKP2, FOSB, SULF1, BMP4, NFKBIZ, HSP90AA1, SLC3A2, PDK4, S100A9, BID, LY96, GPT2, VCAM1, ABCC2, NR4A1, MMP9, TNFAIP3, IGFBP3, KDR, CCL4, MAPK14, ADM, ID3, JAK2, AKT1,
HIF1A, BDNF, GSTO1, ECH1, ANGPTL4, KRT8, BCL2L1, IL18, BAD, CYP3A5, TAFA5, VIM, HSP90B1, CYP24A1, CXCL2, SGK1, CEBPB, BHLHE40, CCR2, ERCC1, CYP2E1, NAT1, LCN2, DNAJB9, NME7,
SLC40A1, ACADM, HSPA1L, HSPB1, PHLDA2, ALAS1, TAGLN, NR4A2, COL1A1, CD86, H1-10, GSTA2, ABCC4, F2, LBP, GSTM1, PIR, CDK5R1, CYP1A2, CEBPD, PCNA, PDGFB, CALR, UBC, CHAC1,
SLC13A2, DPYSL4, BNIP3, MAFF, LDLR, RELB, S100A8, PFKFB3, ASS1, TNFRSF11B, MYC, HERPUD1, HSPA6, ABCC1, ATF6, FABP1, DUSP5, FOSL2, SLC5A3, JUNB, MAP2K2, ASNS, HIGD1A, DBN1, SESN2,
SRXN1, APOE, GJB1, CXCL1, GJA1, MGST1, RAMP2, NCF2, S100B, NBN, CLU, PTP4A1, MSH2, MT3, PPP1R15A, GPX3, DNAJB4, HSD17B4, TGFB2, PDLIM7, PTGES3, RAB31, IVNS1ABP, VLDLR, NELFE,
ARHGAP24, CRYAB, TNC, MMP2, KLF9, BTG3, EHHADH, C5, FGB, PEX2, HMGCS1, SLC1A2, GSN, TNFSF10, IER2, PROCR, ATF4, GSTA1, CASP8, TSC22D3, WIPI1, EPHA2, CD14, CCNB1, PPARG,
GEM, PTGS1, TYK2, PBX2, HSP90AB1, SLC39A14, CYP7A1, AIFM1, CCNA2, CD47, TNFRSF10B, MALT1, HMGB1, MXD1, NEDD4L, MDP1, F2RL1, OSGIN1, SMTN, AQP3, PGD, FGF18, S100A11, ALAD, BMP2,
GNAT1, ENO3, RRAD, ADIPOR2, IRF1, CHRNE, EGLN3, SPARC, EGR3, HGD, STBD1, GALNT1, C1QB, DNAJC3, COMT, SELP, RPS6, CD93, CYP2C8, MACF1, ANKRD10, PROS1, NREP, FOLR1, GSTT1,
HSPH1, TMEM68, PPP2R3C, ZFAND2A, CDK1, CD40, TNFSF11, MAG, FNDC3B, ITGB3BP, YARS1, GATM, NGF, CD74, RGS4, CDKN2A, MET, NEDD9, IFIT1, MMP1, EPHX2, GPAM, DGAT2, CXCL3, GSK3B,
UGCG, CTNNB1, GAPDH, ANXA5, DIO1, B3GALNT2, SCD, MFSD11, TLR2, GADD45B, ARC, RNASEH2A, C8B, RXRG, STAT1, IER3, MT1X, PYROXD2, RRM2, DNMT3B, CD55, COTL1, RIOK3, TXNIP, CCNB2,
SLC20A1, TFRC, PSMC6, SEMA4G, COL3A1, COL4A1, SLC7A7, DUSP8, ABHD4, TGFBR1, INHBE, PER2, CDKN1B, PKLR, CYP2B6, VPS36, FPR2, TUBB1, UBASH3B, CSF1, NDRG1, ACSL6, MYD88, ETFB, SELE,
CDKN2C, PDK1, DPP4, SLC7A5, SLC39A10, MMP13, BTBD2, IKBKB, FASN, CXCR4, CDH1, DNAJA1, RBPMS, SRGN, ENO1, FADD, E2F1, IL12A, GPAT3, BSG, HYOU1, RETSAT, FGG, POR, SLC11A2,
ECI2, IGFBP1, HGF, CDKN3, MAPT, BTG2, GBE1, ATP1A1, CCNE1, TXNRD2, ATP6V1A, ACTA2, PIGA, VHL, PLK2, PLS1, CPT1A, EPAS1, SIK1, GAD1, CREM, DDIT4, LIF, ELOVL6, FMO2,
PHKA2, LYZ, TNFAIP8, CHKA, CFI, UCP2, IL2RA, MMP3, CTSD, UCHL3, GRB10, ACKR3, NQO2, CITED2, ARG2, PRDX6, TOB1, NOD1, CP, RNF6, C4BPA, FAT1, SRM, SLC16A3, EIF2S1,
EIF2AK3, IL12B, HSPE1, CDH2, IL13, SDF2L1, GFAP, PHLDA1, CDKN1C, CBR1, UBR4, MID1, MAGED1, LAMTOR2, BUB3, PHACTR2, CYP27B1, MTR, APCS, RPS6KA3, BAG1, HHEX, INHBA, TNFRSF12A, MUCL1,
FMO1, GSTA4, F2R, ABCD3, FMO5, SERPINA3, SAA1, AQP1, CASP4, TPST1, CEBPA, S100P, TNFSF9, SLC39A8, PDIA3, OAT, CTH, MAP2K4, DUSP10, MVP, NDUFS2, IGF2BP3, BMP2K, CYP2C9, USPL1,
PIP5K1B, CREB1, TRIP13, CGA, ABCA1, SLC2A2, SMIM11, NR2F2, BCL3, RUNX1, ABHD6, SNTG2, PABPC4, TIFA, EGR2, PRDX2, CCL7, LOX, COL6A1, ALDH3A2, MAFG, G6PC1, SYVN1, MORF4L2, PRTN3,
ACACB, CPB2, PLOD2, TLCD1, ATP7A, PIK3R1, FSHB, FOXA3, ADAMTS4, LZTFL1, DAB2, FABP7, COL21A1, RTCB, SLC2A1, UPP1, MAPK4, GMPPB, DUSP16, GTF2H5, ARG1, VNN1, ALCAM, WNT5A, LDHA,
GRIN1, DUSP4, CDC25C, EPHA4, PPID, POLR3K, ETHE1, SEC24D, SDHC, PALS2, DRAM1, CA2, TGIF1, PON1, H2AX, TOP2A, ICOSLG, FASTKD1, DROSHA, RHO, LGR5, ZWINT, GPX2, CSF2RA, MTHFD2,
AGL, LACTB2, FILIP1L, KLHL21, VIPR1, ABCC3, CASP7, PTK2, RARA, PER1, CYP4A11, GATA6, ASPM, ARNT, PMS1, DPP3, PITX2, KITLG, DEFB1, AARS1, KLF2, ITGA6, RBP4, MAL2, XDH,
CHUK, FGF2, SELL, EIF5, LTA, DUSP6, CDC14B, NFYA, TJP3, GAS2, SELENOM, COLEC12, ACOT4, CYP3A4, CCNG1, KEAP1, MCL1, PROC, SLC1A3, NEFM, HMMR, LITAF, ID1, XPO1, DNAJB11,
DNAJC12, ZBTB10, CALCRL, CCR5, CFLAR, SDC4, EIF2A, CCN1, XIAP, DES, PDIA4, WEE1, C6, DECR2, ADAT1, MYBL1, IL22RA1, CCND3, ANXA1, BCL6, ALDH1A1, MAP2, RAB30, PCK2, MYO6,
AFP, PSME4, PIGR, ARHGEF3, FYN, PLA2G2A, MMP7, HK2, STC2, EDNRB, CHEK2, IL1RN, FOXP3, AADAT, SLC12A3, SLC41A2, TAT, FREM2, SLC7A6OS, OSGEPL1, HAL, ABCC5, ERBB3, PSPH, MARCKSL1,
SSR3, SLC38A4, SUCLG2, AHR, SQOR, SERPINC1, HSPA2, ATP7B, GPNMB, GDNF, DKK1, BHMT, NTRK3, APOH, CAVIN2, SPRY4, ELOVL3, LHB, THBD, IRS2, NR1D1, RFXAP, UPK3A, POLR1D, CYCS,
KCNK1, PELI1, CDH17, SAT1, BAAT, PNPLA3, PSIP1, P4HB, NFATC3, GBP1, ERN1, GNRH1, BUB1, PPP3R1, VDAC1, F2RL2, COG3, ADCK5, A1CF, PRELID3B, SLC22A3, MTHFSD, MAP2K6, CX3CL1, PSAT1,
SAMD9, ITIH4, CCPG1, SP1, JAK1, PRL, ATP5F1B, TMT1A, CD4, RIPK2, GLI1, NR2F6, GSDME, GPT, ATM, GLRA3, NLRP3, NAALAD2, PUS10, NR1I2, SLC46A1, RAB14, CBL, ACSS2, NET1,
AGO2, HMGCR, SERPINB2, DDC, CH25H, SOX18, ACAA1, GSK3A, CMBL, TPP1, NDUFS1, CCNG2, SLC22A5, CXCL5, HSPB9, ACVR1B, IRAK2, CDA, RPS6KA5, IL6R, ZHX3, TM4SF1, SLC19A3, PEX11B, CRLF3,
PLEKHM1, ENC1
